# ICD10:G30

Organism: Homo sapiens
Source: DISEASES (Jensen lab), knowledge channel; confidence from 1 to 5

Genes annotated directly (6):
- APP (amyloid beta precursor protein): confidence 4, AmyCo; UniProtKB-KW | confidence 5, MedlinePlus
- APOE (apolipoprotein E): confidence 4, AmyCo; UniProtKB-KW | confidence 5, MedlinePlus
- MAPT (microtubule associated protein tau): confidence 4, AmyCo; UniProtKB-KW
- PSEN1 (presenilin 1): confidence 5, MedlinePlus | confidence 4, UniProtKB-KW
- PSEN2 (presenilin 2): confidence 5, MedlinePlus | confidence 4, UniProtKB-KW
- CTSD (cathepsin D): confidence 4, AmyCo; UniProtKB-KW

Genes annotated directly: confidence 4, UniProtKB-KW (14):
- MT-ND2 (mitochondrially encoded NADH dehydrogenase 2)
- PPP5C (protein phosphatase 5 catalytic subunit)
- UNC5C (unc-5 netrin receptor C)
- ABCA7 (ATP binding cassette subfamily A member 7)
- TM2D3 (TM2 domain containing 3)
- SORL1 (sortilin related receptor 1)
- GSK3A (glycogen synthase kinase 3 alpha)
- ADAM10 (ADAM metallopeptidase domain 10)
- DBN1 (drebrin 1)
- RALGPS2 (Ral GEF with PH domain and SH3 binding motif 2)
- SNCA (synuclein alpha)
- TREM2 (triggering receptor expressed on myeloid cells 2)
- GSK3B (glycogen synthase kinase 3 beta)
- MT-ND1 (mitochondrially encoded NADH dehydrogenase 1)

Genes annotated directly: confidence 4, AmyCo (8):
A2M, SERPINA3, HSPG2, CLU, CTSB, IL6, CST3, APCS
